Therapeutic Target Database, literature-reported target

Drugs by highest clinical status
Investigative: Cytosine Arabinose-5'-Phosphate (inhibitor); 2',3'-Dideoxycytidine-5'-Monophosphate (inhibitor); Cytidine-5'-Diphosphate (inhibitor); Cytidine-5'-Monophosphate (inhibitor)

Function: Atp, datp, and gtp are equally effective as phosphate donors. Cmp and dcmp are the best phosphate acceptors.
EC number: EC 2.7.4.25
Class: Kinase
Synonyms: cmk; TIGR4; MssA protein; Cytidine monophosphate kinase; CMP kinase
Gene: Stre-coc cmk
Target: Streptococcus Cytidylate kinase (Stre-coc cmk)
